Term: lymphocytic leukemia cell
Species: Homo sapiens
Database: TISSUES (Jensen lab), knowledge channel; confidence from 1 to 5
Description: Leukemia cell of either of two types marked by an abnormal increase in the number of white blood cells (as lymphocytes) which accumulate in bone marrow, lymphoid tissue (as of the lymph nodes and spleen), and circulating blood.
Identifier: BTO:0000744
Parent terms: is a leukemia cell
Child terms with annotated genes: chronic lymphocytic leukemia cell (2310)
Aspect: BrendaTissueOBO

Genes annotated directly: confidence 4, UniProtKB-RC (2310):
AAGAB, AAK1, AATF, ABCC1, ABCC4, ABHD17A, ABL1, ABL2, ABLIM1, ABRAXAS1, ABRAXAS2, ACAA1, ACACA, ACAP2, ACBD3, ACBD5, ACD, ACIN1, ACLY, ADA, ADAM10, ADAMTS18, ADAR, ADARB1, ADD1,
ADD3, ADGRE5, ADGRL1, ADI1, ADNP, AEBP2, AFDN, AFF1, AFF2, AFF4, AFTPH, AGAP2, AGFG1, AGTPBP1, AHCTF1, AHNAK, AIDA, AKAP1, AKAP11, AKAP13, AKAP8, AKAP9, AKIRIN2, AKNA, AKT1S1,
AKT2, ALB, ALCAM, ALDOA, ALKBH5, ALS2, ALYREF, AMBRA1, AMPD2, AMPD3, ANAPC1, ANAPC2, ANAPC4, ANAPC5, ANKHD1, ANKLE2, ANKRD11, ANKRD13D, ANKRD17, ANKRD27, ANKS1A, ANKS6, ANLN, ANTXR1, ANTXR2,
ANXA6, AP1AR, AP2A1, AP3B2, APBB1IP, APBB2, APC, APEH, ARAF, ARAP1, ARFGAP1, ARFGAP2, ARFGAP3, ARFGEF1, ARFGEF2, ARFIP1, ARHGAP11A, ARHGAP12, ARHGAP15, ARHGAP17, ARHGAP19, ARHGAP25, ARHGAP30, ARHGAP32, ARHGAP35,
ARHGAP39, ARHGAP4, ARHGAP45, ARHGAP5, ARHGAP9, ARHGDIB, ARHGEF1, ARHGEF11, ARHGEF12, ARHGEF16, ARHGEF2, ARHGEF26, ARHGEF6, ARHGEF7, ARID1A, ARID1B, ARID3A, ARID3B, ARID4A, ARID4B, ARL6IP4, ARMC1, ARMC10, ARMCX3, ARPC1B,
ARPC3, ARPP21, ARSK, ARVCF, ASF1A, ASMTL, ASPM, ASXL1, ASXL2, ATAD2, ATAD5, ATF1, ATF2, ATF4, ATF7IP, ATG3, ATG4B, ATG7, ATL2, ATP11B, ATP11C, ATP13A3, ATP1A1, ATP1B1, ATP2A2,
ATP2A3, ATP5F1A, ATP5F1B, ATP5IF1, ATP5ME, ATP7A, ATP8A1, ATRIP, ATRX, ATXN2, ATXN2L, ATXN7L3, AUTS2, B4DMQ9_HUMAN, B4DQ47_HUMAN, B7Z8C9_HUMAN, BABAM1, BAD, BAG4, BAHD1, BAP1, BARD1, BATF3, BAZ1A, BAZ2A,
BBX, BCAR3, BCAS3, BCCIP, BCL11A, BCL11B, BCL2L11, BCL2L2, BCL2L2-PABPN1, BCL7C, BCLAF1, BCOR, BCR, BET1L, BICD2, BIN1, BIN2, BIRC2, BLM, BLOC1S3, BLTP3A, BLVRA, BMP2K, BNIP2, BOD1L1,
BOK, BOP1, BORA, BPIFB6, BPTF, BRAF, BRAT1, BRCA1, BRD1, BRD3, BRD8, BRD9, BRF1, BRIP1, BRME1, BRPF1, BRPF3, BRSK2, BRWD1, BSG, BST2, BTN2A1, BTN3A2, BTN3A3, BUB1,
BUD13, BYSL, BZW1, BZW2, C19orf47, C1orf174, C1orf198, C1orf35, C1QBP, C2CD2L, C2CD5, C9orf78, CAAP1, CABLES2, CACNA1I, CACNA2D2, CACYBP, CAD, CADM1, CALM1, CALM2, CALM3, CAMK2D, CAMK4, CAMSAP1,
CAMSAP2, CANX, CAP1, CAPG, CAPN7, CARD11, CARMIL1, CARMIL2, CASC3, CASKIN2, CBFA2T2, CBFA2T3, CBL, CBLL1, CBX5, CBX8, CCAR2, CCDC120, CCDC137, CCDC14, CCDC25, CCDC28B, CCDC6, CCDC61, CCDC86,
CCDC88A, CCDC88B, CCDC88C, CCDC9, CCDC97, CCND3, CCNE2, CCNH, CCNL1, CCNL2, CCNT2, CCNYL1, CCT3, CCT8, CD109, CD1B, CD1C, CD1D, CD207, CD226, CD247, CD28, CD2AP, CD38, CD3D,
CD3E, CD3G, CD44, CD47, CD48, CD5, CD7, CD82, CD83, CD96, CDC16, CDC23, CDC25B, CDC27, CDC37L1, CDC40, CDC42EP4, CDC50A, CDC5L, CDCA2, CDCA3, CDCA5, CDCA7L, CDCA8, CDK1,
CDK11B, CDK12, CDK13, CDK17, CDK2, CDK5RAP2, CDK6, CDK7, CDKN2AIP, CDR2, CDS2, CDT1, CDV3, CEBPZ, CENPC, CENPF, CENPT, CENPU, CENPV, CEP131, CEP162, CEP170, CEP170B, CEP250, CEP43,
CEP55, CEP72, CEP76, CEP89, CERT1, CFAP44, CFL1, CGN, CHAF1A, CHAF1B, CHAMP1, CHCHD3, CHD1, CHD3, CHD4, CHD7, CHD8, CHD9, CHEK1, CHERP, CHMP3, CHMP7, CHRNA1, CHTF18, CHTF8,
CIAPIN1, CIC, CIRBP, CIRSR, CIT, CIZ1, CKAP2, CKAP5, CLASP1, CLASP2, CLASRP, CLCN7, CLDN12, CLDN15, CLDND1, CLINT1, CLIP1, CLK3, CLMN, CLN3, CLN6, CLNS1A, CLPP, CLPX, CLSPN,
CLTC, CLUH, CNKSR2, CNNM3, CNOT12, CNOT2, CNOT4, CNTN6, CNTNAP2, COASY, COG3, COG6, COIL, COL6A2, COPA, COPB2, COPS7B, CORO1A, COX6C, CPD, CPEB1, CPSF1, CPSF2, CPSF4, CPSF6,
CPSF7, CR2, CRAMP1, CREB1, CREBBP, CRIP2, CRKL, CRTC1, CRTC2, CRTC3, CRYBG1, CSNK1D, CSNK1E, CSNK1G2, CSPP1, CSRP1, CSTF2, CSTF2T, CSTF3, CTCF, CTDSPL2, CTIF, CTNNA1, CTNNB1, CTPS1,
CTR9, CTTN, CTU2, CUL4B, CUX1, CWF19L2, CYB561D2, CYBRD1, DAGLB, DBF4, DBN1, DBNL, DCAF1, DCAF10, DCAF5, DCAF6, DCAF8, DCLRE1C, DCP1B, DCP2, DCTN1, DCTN2, DDB2, DDI2, DDX10,
DDX20, DDX21, DDX24, DDX41, DDX42, DDX46, DDX51, DDX54, DDX55, DDX59, DEF6, DENND1A, DENND1B, DENND4A, DENND4C, DENR, DEPDC1B, DGCR8, DHCR7, DHX30, DHX34, DHX36, DIAPH1, DIDO1, DIP2B,
DKC1, DKFZP686D09174.1-001, DLG1, DLST, DMAP1, DMTN, DMXL2, DNAAF2, DNAJA1, DNAJA2, DNAJC1, DNAJC17, DNAJC2, DNAJC21, DNAJC5, DNAJC8, DNAJC9, DNM1L, DNM2, DNMT1, DNPH1, DNTTIP1, DNTTIP2, DOCK10, DOCK11,
DOCK2, DOCK4, DOCK5, DOCK7, DOK1, DOK2, DOT1L, DPF2, DPH2, DSG2, DSN1, DSP, DTD1, DTL, DTNBP1, DUS3L, DVL2, DYNC1H1, DYNC1I1, DYNC1I2, DYNC1LI1, DYRK1A, E2F1, E4F1, EAF2,
EAPP, EBAG9, ECE1, ECT2, EDC3, EDC4, EEF1B2, EEF1D, EEF2K, EFHD2, EGR1, EGR2, EHBP1, EHBP1L1, EHD1, EI24, EIF2A, EIF2AK2, EIF2B4, EIF2B5, EIF2S1, EIF2S2, EIF3A, EIF3B, EIF3D,
EIF3F, EIF3G, EIF3J, EIF4B, EIF4EBP1, EIF4EBP2, EIF4ENIF1, EIF4G1, EIF4G2, EIF4G3, EIF5, EIF5B, EIF6, ELAVL1, ELF1, ELF2, ELF4, ELK1, ELK4, ELMO1, ELOA, ELP3, EMB, EMC1, EMD,
EME1, EML3, EML4, EMSY, ENC1, ENGASE, ENO1, ENPP1, EOMES, EP300, EP400, EPB41, EPB41L2, EPB41L5, EPN1, EPRS1, EPS15, EPS15L1, ERBIN, ERC1, ERCC6L, ERF, ERI1, ESF1, ESPL1,
ESYT1, ESYT2, ETS1, ETV3, ETV6, EVI2B, EVL, EXOC1, EXOC4, EXOSC2, EXOSC9, EZH2, F5, F8WCA3_HUMAN, FADD, FAF1, FAM114A2, FAM120A, FAM133B, FAM13A, FAM169A, FAM171A2, FAM234A, FAM234B, FAM76B,
FAM8A1, FANCE, FARP2, FAT1, FBRSL1, FBXO38, FBXO4, FBXW9, FCHO1, FEN1, FERMT2, FERMT3, FGD3, FIP1L1, FKBP10, FKBP15, FKBP5, FLI1, FLII, FLNA, FLNB, FLVCR1, FMNL1, FNBP1, FNBP4,
FNIP1, FNIP2, FOS, FOXC1, FOXJ2, FOXJ3, FOXK2, FOXN3, FOXO3, FRA10AC1, FRAS1, FRMPD4, FRY, FRYL, FTSJ3, FUBP1, FUBP3, FUNDC1, FUNDC2, FUS, FXR1, FXR2, FYB1, FZR1, G3BP1,
G3BP2, GAB2, GAK, GALNT5, GAPDH, GAPVD1, GAS2L1, GAS7, GATA3, GATAD2A, GATAD2B, GBF1, GBP1, GCFC2, GCH1, GCN1, GCSAM, GFPT1, GGA1, GGA2, GGT1, GIGYF1, GIGYF2, GIMAP5, GINS2,
GIT1, GIT2, GLCCI1, GLE1, GMEB2, GMIP, GMPS, GNL3, GOLGA4, GOLGA5, GOLGA8A, GOLGA8B, GOLGB1, GOPC, GORASP1, GORASP2, GPATCH2, GPATCH8, GPBP1L1, GPHN, GPI, GPKOW, GPS1, GPSM1, GPSM3,
GRAMD1A, GRAP2, GRB10, GRB2, GRIPAP1, GRK6, GRSF1, GSDMD, GSDME, GSK3A, GSK3B, GTF2B, GTF2F1, GTF2I, GTF3C1, GTF3C2, GTF3C3, GTF3C4, GTPBP1, GTPBP4, GTSE1, GYPC, GYS1, GZMH, H1-10,
H1-5, H3-3A, H3-3B, H4C1, H4C11, H4C12, H4C13, H4C14, H4C15, H4C16, H4C2, H4C3, H4C4, H4C5, H4C6, H4C8, H4C9, HACD3, HASPIN, HAUS6, HBS1L, HCFC1, HCLS1, HDAC1, HDAC2,
HDAC3, HDAC4, HDAC7, HDAC9, HDGF, HDLBP, HEATR6, HEBP2, HECA, HECTD4, HELB, HELZ, HERC1, HERC2, HEXIM1, HIPK1, HIRA, HIRIP3, HIVEP1, HIVEP2, HJURP, HLTF, HMBOX1, HMG20A, HMGA1,
HMGCS1, HMGN1, HMGXB4, HNRNPA1, HNRNPA2B1, HNRNPA3, HNRNPC, HNRNPD, HNRNPDL, HNRNPH1, HNRNPH2, HNRNPH3, HNRNPK, HNRNPM, HNRNPU, HNRNPUL1, HOMEZ, HP1BP3, HPS4, HPS5, HRNR, HSD17B4, HSF1, HSP90AA1, HSPA14,
HSPA4, HSPA8, HSPD1, HTATSF1, HTT, HUWE1, HYOU1, IBTK, ICAM1, ICAM2, ICAM3, ICAM5, ICE1, ICE2, IFI16, IFNAR1, IFT140, IFT38, IGF2BP2, IGF2BP3, IGF2R, IGSF8, IKBKB, IKZF1, IKZF2,
IL1RAP, IL2RG, ILF3, ILRUN, IMPA1, INCENP, INF2, ING5, INO80, INPP4A, INPP5F, INSR, INTS1, INTS10, IPO5, IPO8, IQCE, IQGAP2, IQSEC1, IRAK4, IRF2BP1, IRF2BP2, IRF2BPL, IRS1, ISL2,
ITGA2, ITGA4, ITGA5, ITGAL, ITGAV, ITGB1, ITGB2, ITK, ITPKB, ITPR3, ITPRID2, ITSN1, ITSN2, IVNS1ABP, IWS1, JADE1, JADE3, JAK3, JAKMIP1, JAM3, JMJD1C, JPT1, JPT2, JUN, JUNB,
JUND, KANK1, KANSL1, KANSL3, KAT5, KAT6A, KAT7, KCNAB2, KCNH2, KCTD12, KCTD7, KDM1A, KDM2A, KDM2B, KDM3B, KDM4B, KDM5A, KDM5C, KDM6A, KHDC4, KHDRBS1, KHSRP, KIDINS220, KIF13B, KIF1B,
KIF1C, KIF21A, KIF21B, KIF22, KIF23, KIF2A, KIF2C, KIRREL1, KISS1, KLC1, KLC2, KLC3, KLC4, KLF12, KLF16, KMT2A, KMT2D, KMT5C, KNL1, KPNA1, KPNA2, KPNA3, KPNA4, KRI1, KRT1,
KSR1, KTI12, L3MBTL3, LAMA5, LAMTOR1, LARP1, LARP1B, LARP4, LARP4B, LARP7, LAS1L, LASP1, LAT, LATS1, LAX1, LCK, LCP1, LCP2, LDB1, LDHA, LDHB, LEF1, LEMD3, LEO1, LIG1,
LIG3, LIMA1, LIMD1, LIN37, LIN9, LIPE, LMNB1, LMNB2, LMO7, LMTK2, LNPEP, LNPK, LPIN1, LPP, LPXN, LRBA, LRCH3, LRCH4, LRFN1, LRRC47, LRRFIP1, LRRFIP2, LRWD1, LSAMP, LSM14A,
LSP1, LTV1, LUC7L, LUC7L3, LY9, LZTS1, MACF1, MACO1, MACROH2A1, MADD, MAF1, MAFK, MAML1, MANF, MAP1A, MAP1S, MAP2K2, MAP3K10, MAP3K11, MAP3K12, MAP3K2, MAP3K3, MAP3K4, MAP3K7, MAP4,
MAP4K1, MAP4K2, MAP4K4, MAP7D1, MAP7D3, MAP9, MAPK1, MAPK14, MAPK3, MAPK6, MAPKAPK5, MAPT, MARCKSL1, MARF1, MARK3, MAST2, MAST3, MAT2B, MATK, MATR3, MAVS, MBD1, MBD2, MBD3, MBP,
MCC, MCM10, MCM2, MCM3, MCM3AP, MCM4, MCM6, MCM7, MCRS1, MDM2, MDN1, MDP1, MECOM, MECP2, MED1, MED12, MED13, MED13L, MED14, MED24, MED4, MELK, MEN1, MEPCE, METTL2B,
METTL3, MEX3B, MFAP1, MFF, MFSD6, MGA, MICAL1, MICAL3, MICALL1, MIDEAS, MIER1, MIER3, MIGA2, MINK1, MIOS, MIS18BP1, MKI67, MKNK2, MLH1, MLKL, MLL4_HUMAN, MLLT10, MLLT3, MLLT6, MMACHC,
MOCS2, MON1A, MORC2, MORC3, MPHOSPH10, MPHOSPH6, MPHOSPH8, MPHOSPH9, MPP2, MPRIP, MPZL1, MRE11, MRGBP, MRPS16, MRTFA, MRTFB, MSL3, MSN, MT-ND2, MTA1, MTA2, MTBP, MTCL1, MTDH, MTFR1L,
MTMR14, MTMR2, MTMR3, MTMR9, MTRES1, MTSS2, MTUS1, MUS81, MVB12A, MYADM, MYBBP1A, MYBL2, MYCBP2, MYDGF, MYEF2, MYH10, MYH9, MYNN, MYO18A, MYO18B, MYO5A, MYO9B, MYSM1, MZT2B, N4BP1,
N4BP2, NAA15, NAB2, NACA, NACA2, NACC1, NADK, NAGK, NAP1L1, NAP1L4, NARS1, NASP, NBAS, NBEAL2, NBN, NCAPD2, NCAPD3, NCAPG, NCAPH, NCAPH2, NCBP1, NCBP2, NCK1, NCK2, NCOA2,
NCOA3, NCOA5, NCOA7, NCOR1, NCOR2, NCSTN, NDC1, NDRG1, NDRG2, NDRG3, NDUFAB1, NDUFB2, NDUFS3, NDUFV3, NECTIN1, NEDD1, NEDD4, NEDD4L, NEDD9, NEK4, NEK7, NEK9, NELFA, NELFB, NELFE,
NEMF, NEO1, NET1, NF1, NFATC2, NFATC2IP, NFATC4, NFIA, NFIC, NFIL3, NFIX, NFKB1, NFRKB, NHERF1, NIBAN2, NIFK, NIN, NIPAL3, NIPBL, NISCH, NKAP, NKTR, NLK, NMD3, NOA1,
NOAZFP, NOB1, NOC2L, NOC3L, NOL8, NOL9, NOLC1, NONO, NOP14, NOP2, NOP56, NOP58, NPHP3, NPM1, NPTN, NR2C2, NR3C1, NRBP1, NRDC, NSD2, NSFL1C, NSL1, NSMCE2, NSRP1, NSUN2,
NT5C, NT5E, NTRK1, NUCB2, NUCKS1, NUCLEOLIN, NUFIP2, NUMA1, NUMB, NUP107, NUP133, NUP153, NUP160, NUP188, NUP205, NUP210, NUP214, NUP35, NUP50, NUP62, NUP88, NUP93, NUP98, NUSAP1, OBI1,
OCIAD1, ODF2, OGA, OGFR, OIP5, OSBP, OSBPL11, OSBPL3, OSBPL8, OSTF1, OSTM1, OTUD4, OTUD5, OXR1, OXSR1, P2RY11, P2RY8, PA2G4, PABPN1, PACC1, PACS1, PACSIN3, PAG1, PAGR1, PAICS,
PAK1, PAK2, PAK4, PALB2, PALLD, PANK1, PANK2, PANK4, PAPOLA, PAPOLG, PARD3, PARD6A, PARG, PARN, PARP1, PASK, PATL1, PAX2, PAX5, PAXBP1, PBRM1, PCBP1, PCBP2, PCF11, PCIF1,
PCM1, PCNT, PCYT1A, PDAP1, PDCD11, PDCD4, PDCD5, PDE11A, PDE12, PDE4A, PDE7B, PDIA3, PDIA6, PDLIM1, PDLIM2, PDPK1, PDS5A, PDS5B, PDZD7, PDZD8, PEBP1, PELO, PER1, PEX1, PFAS,
PFKFB2, PFKFB3, PFKP, PFN1, PGAM1, PGK2, PGM1, PGM3, PGRMC1, PGRMC2, PHACTR4, PHC1, PHC2, PHC3, PHF10, PHF12, PHF14, PHF2, PHF20, PHF21A, PHF23, PHF3, PHF6, PHF8, PHIP,
PHKA1, PHKA2, PHLDB2, PHRF1, PI4K2A, PI4K2B, PI4KA, PI4KB, PIAS1, PIEZO1, PIK3C2A, PIK3R1, PIK3R2, PIKFYVE, PINX1, PIP4P2, PJA1, PJA2, PKM, PKN1, PKN2, PKP4, PLCG1, PLCG2, PLCL2,
PLEC, PLEKHA1, PLEKHA5, PLEKHA7, PLXNA1, PLXNB1, PLXNB2, PML, PMPCB, PNISR, PNKP, PNN, POC5, POGZ, POLA1, POLA2, POLDIP3, POLM, POLR1A, POLR1G, POLR2A, POLR3E, POM121C, PON3, POP1,
POU3F2, PPA2, PPAN, PPFIA1, PPFIA3, PPFIBP1, PPFIBP2, PPIA, PPID, PPIG, PPIL4, PPIP5K2, PPM1A, PPM1D, PPM1G, PPME1, PPP1R12A, PPP1R12C, PPP1R13L, PPP1R14B, PPP1R2, PPP1R35, PPP2R5E, PPP4R2, PPP4R3A,
PPP6R1, PPP6R2, PPP6R3, PRCC, PRDM10, PRDX4, PRIMPOL, PRKAA1, PRKAB1, PRKACA, PRKACB, PRKAR1A, PRKAR1B, PRKAR2A, PRKAR2B, PRKCA, PRKCD, PRKCI, PRKCQ, PRKD2, PRKDC, PRMT3, PRNP, PROM2, PRP4K,
PRPF38A, PRPF40A, PRPF6, PRPSAP2, PRR11, PRR12, PRRC2B, PRRC2C, PSD4, PSEN1, PSIP1, PSMA2, PSMA3, PSMA5, PSMC1, PSMC4, PSMD1, PSMD14, PSMD2, PSME3, PSMF1, PSRC1, PTGES3, PTK7, PTMA,
PTPN11, PTPN18, PTPN23, PTPN6, PTPN7, PTPRA, PTPRB, PTPRC, PTPRCAP, PTPRE, PTPRF, PTPRK, PTPRS, PTPRU, PUM1, PUM2, PURA, PURB, PUS7, PUSL1, PWP1, PWP2, PXK, PXN, QRICH1,
R3HDM1, R3HDM2, RAB11FIP1, RAB11FIP5, RAB1A, RAB3GAP1, RAB3IP, RAB8B, RABEP1, RABGEF1, RABL6, RACGAP1, RAD18, RAD21, RAD23A, RAD23B, RAD50, RAD54L2, RAD9A, RADIL, RAET1G, RAF1, RAI1, RALBP1, RALGAPA1,
RALGAPB, RALY, RAMAC, RANBP1, RANBP10, RANBP2, RANBP3, RANGAP1, RAP1GAP, RAP1GAP2, RAPGEF1, RAPGEF2, RASAL3, RASGRP4, RAVER1, RB1, RB1CC1, RBBP4, RBBP6, RBBP8, RBL1, RBL2, RBM10, RBM12, RBM14,
RBM14-RBM4, RBM15, RBM15B, RBM17, RBM23, RBM25, RBM27, RBM3, RBM33, RBM34, RBM39, RBM5, RBM6, RBM7, RBMS2, RBMX, RC3H2, RCC2, RCOR1, RCOR3, RCSD1, REEP1, RELB, REPS1, RER1,
RERE, RETREG2, RETREG3, REV3L, RFC1, RFFL, RFTN1, RFX1, RFX7, RGCC, RGS14, RIC1, RIC8A, RIC8B, RICTOR, RIF1, RIMS2, RIOK1, RIOK2, RIPK1, RMDN3, RNF113A, RNF130, RNF139, RNF14,
RNF168, RNF169, RNF20, RNF208, RNF213, RNF214, RNF34, RNF4, RNF8, RNH1, ROBO3, ROCK1, ROCK2, RPL14, RPL18A, RPL22L1, RPL26L1, RPL31, RPL37, RPLP2, RPP30, RPP38, RPRD1B, RPS17, RPS19BP1,
RPS2, RPS3, RPS6KA3, RPS6KA5, RPS6KB1, RPS6KB2, RPS6KC1, RPS7, RPS8, RPTOR, RREB1, RRM2, RRN3, RRP12, RRP1B, RRP8, RRP9, RSBN1L, RSF1, RSL1D1, RSPO4, RTN4, RUBCN, RUNX1, RUNX1T1,
RYBP, SAAL1, SAC3D1, SACS, SAFB, SAFB2, SALL2, SAMD1, SAMD4B, SAP30, SAP30BP, SAP30L, SART1, SASH3, SASS6, SBF1, SBNO1, SCAF1, SCAF11, SCAF4, SCAMP3, SCAP, SCD, SCML2, SCRIB,
SDE2, SEC16A, SEC24B, SEC31A, SELL, SEMA4D, SENP3, SENP5, SENP7, SEPTIN1, SEPTIN2, SEPTIN5, SERBP1, SERINC1, SESN1, SETBP1, SETD1A, SETD1B, SETD2, SETMAR, SETX, SF1, SF3A1, SF3A3, SF3B1,
SF3B2, SFPQ, SFR1, SFSWAP, SG223_HUMAN, SGPL1, SGTA, SH3BGRL3, SH3BP1, SH3BP5L, SH3KBP1, SHANK3, SHC1, SHCBP1, SHKBP1, SHTN1, SIK2, SIK3, SIMC1, SIN3A, SIPA1L1, SIPA1L2, SIPA1L3, SIRPG, SIRT1,
SIRT2, SIRT3, SIT1, SIX6, SKA3, SKAP1, SKI, SLA, SLAIN2, SLAMF6, SLBP, SLC12A4, SLC12A6, SLC12A7, SLC1A4, SLC1A5, SLC22A5, SLC23A2, SLC24A1, SLC25A46, SLC26A6, SLC29A1, SLC2A1, SLC2A4, SLC35F2,
SLC38A2, SLC39A14, SLC39A3, SLC39A6, SLC3A2, SLC44A2, SLC4A1AP, SLC4A2, SLC4A7, SLC5A10, SLC6A6, SLC7A1, SLC7A6OS, SLC9A1, SLK, SLX4, SMAP2, SMARCA2, SMARCA4, SMARCA5, SMARCAD1, SMARCC1, SMARCC2, SMARCD2, SMARCE1,
SMC1A, SMC3, SMC4, SMC5, SMC6, SMCR8, SMG1, SMG6, SMG7, SMG9, SMN1, SMN2, SMNDC1, SMTN, SNAPC4, SNAPC5, SNAPIN, SND1, SNIP1, SNRK, SNRNP200, SNRNP70, SNRPA1, SNTB1, SNTB2,
SNX1, SNX15, SNX16, SNX17, SNX2, SNX29, SNX5, SON, SORBS3, SORT1, SOS1, SP100, SP110, SP3, SPAG5, SPAG9, SPAST, SPATA2, SPATS2, SPC24, SPEN, SPICE1, SPN, SPRY2, SPTAN1,
SPTBN1, SQSTM1, SRC, SRCAP, SRFBP1, SRP72, SRPK1, SRPK2, SRRM1, SRRM2, SRRT, SRSF11, SRSF2, SRSF6, SSB, SSBP1, SSBP2, SSBP3, SSBP4, SSH2, SSR1, SSRP1, SSX2IP, ST6GAL1, STAG1,
STAG2, STAM2, STARD3NL, STAT1, STAT5B, STAU2, STIL, STIM1, STK10, STK11IP, STK17B, STK3, STK38, STK39, STK4, STMN1, STPG1, STRIP1, STRN, STRN3, STRN4, STT3B, STUB1, STX10, STX6,
STX7, STXBP3, STXBP5, SUB1, SUDS3, SUGP1, SUGP2, SULT4A1, SUN2, SUPT20H, SUPT6H, SUPT7L, SURF2, SUV39H1, SUZ12, SVIL, SYDE2, SYK, SYMPK, SYNE1, SYNE2, SYNJ1, SYNJ2, SYNRG, SYTL1,
TAB1, TACC1, TACC3, TAF1, TAF15, TAF1D, TAF3, TAF4, TAF6, TAF7, TAF9B, TAGLN2, TAL1, TAMALIN, TANC2, TAOK1, TAPT1, TARDBP, TASOR, TASOR2, TBC1D1, TBC1D10A, TBC1D10B, TBC1D10C, TBC1D12,
TBC1D15, TBC1D22A, TBC1D22B, TBC1D25, TBC1D2B, TBC1D4, TBC1D5, TBC1D9B, TBCB, TCF12, TCF20, TCF3, TCOF1, TCP1, TDP1, TDRD3, TDRD7, TEC, TENM4, TENT2, TENT4B, TERF2, TERF2IP, TESPA1, TET2,
TFDP1, TFDP2, TFEB, TFG, TFIP11, TFRC, TGM3, TGS1, THEMIS, THOC5, THRAP3, THUMPD1, THY1, TIAM1, TICRR, TIMELESS, TJAP1, TJP2, TJP3, TKT, TLE1, TLE2, TLE3, TLE4, TLK1,
TLK2, TLN1, TM9SF3, TMCC1, TMED1, TMED10, TMEM131L, TMEM179B, TMEM184B, TMEM192, TMEM230, TMEM245, TMEM26, TMEM87A, TMEM87B, TMEM9, TMF1, TMIGD2, TMOD3, TMPO, TMX1, TMX2, TNFAIP3, TNFRSF8, TNIK,
TNIP1, TNPO3, TNRC18, TNRC6A, TNRC6B, TNRC6C, TOB1, TOB2, TOM1, TOM1L1, TOMM20, TOP2A, TOP2B, TOPBP1, TOPORS, TOR1AIP1, TP53BP1, TP53BP2, TP53I11, TP53RK, TPD52L2, TPI1, TPMT, TPPP, TPR,
TRAF5, TRAFD1, TRAM1, TRAPPC12, TRERF1, TRIM24, TRIM28, TRIO, TRIP11, TRIP12, TRMT112, TRMT2A, TRMT61A, TROAP, TRPT1, TSC1, TSC2, TSC22D1, TSC22D4, TSFM, TSHZ3, TSLIG2, TSR3, TTC14, TTC7A,
TTF1, TTK, TTLL12, TTLL4, TUBA1C, TUBB6, TUBGCP3, TUSC2, TWF1, TWF2, TXLNA, TXLNG, TXN2, TXNDC9, TXNL4A, TXNRD1, TYMS, U2AF2, U2SURP, UBA1, UBA5, UBAP2, UBAP2L, UBASH3A, UBE2E2,
UBE2O, UBE3A, UBE4B, UBFD1, UBL4A, UBN1, UBR1, UBR2, UBR4, UBR5, UBXN1, UBXN2B, UBXN7, UCKL1, UFD1, UGGT2, UIMC1, ULK1, UNG, UPF1, UPF3B, USO1, USP10, USP11, USP13,
USP14, USP15, USP16, USP24, USP32, USP34, USP36, USP42, USP47, USP5, USP6NL, USP8, USP9X, UTP14A, UTP18, UTP20, UTP3, UTRN, UVRAG, UVSSA, UXS1, VAMP4, VAMP5, VANGL1, VASP,
VAV3, VCP, VCPIP1, VIM, VIPAS39, VIRMA, VPS13B, VPS13C, VPS13D, VPS26B, VPS50, VRK3, VSIR, WAC, WAPL, WAS, WBP11, WDCP, WDHD1, WDR1, WDR13, WDR24, WDR3, WDR33, WDR44,
WDR55, WDR59, WDR62, WDR7, WDR70, WDR75, WDR77, WDTC1, WEE1, WIPF1, WIZ, WNK1, WNK2, WRAP53, WRN, WRNIP1, WTAP, WWOX, XKR8, XPC, XPO4, XPO6, XRCC1, XRCC4, XRCC5,
XRCC6, XRN1, XRN2, YAF2, YAP1, YBX1, YBX3, YEATS2, YIF1B, YRDC, YTHDC2, YWHAB, YWHAG, YWHAH, YWHAQ, YWHAZ, YY1, ZAP70, ZBTB20, ZBTB21, ZBTB3, ZBTB44, ZBTB5, ZBTB7A, ZBTB8A,
ZC3H11A, ZC3H13, ZC3H14, ZC3H15, ZC3H18, ZC3H4, ZC3H7B, ZC3H8, ZC3HAV1, ZC3HC1, ZCCHC24, ZCCHC8, ZCRB1, ZDHHC5, ZEB1, ZFAND2B, ZFAND5, ZFC3H1, ZFPM1, ZFR, ZFYVE16, ZFYVE19, ZHX1, ZHX3, ZKSCAN1,
ZMYM2, ZMYM5, ZMYND8, ZNF106, ZNF148, ZNF180, ZNF184, ZNF292, ZNF318, ZNF362, ZNF395, ZNF407, ZNF446, ZNF451, ZNF462, ZNF496, ZNF521, ZNF536, ZNF593, ZNF598, ZNF600, ZNF609, ZNF638, ZNF639, ZNF652,
ZNF687, ZNF7, ZNF777, ZNF830, ZNRF1, ZNRF2, ZRANB2, ZRANB3, ZYX, ZZEF1
